# epithelial cell morphogenesis (GO:0003382)

Organism: Drosophila melanogaster
Source: FlyEnrichr library GO Biological Process GeneRIF Predicted zscore
Set type: genes predicted for the term from their co-expression with genes already linked to it

Genes (52):
18w, bowl, ci, crb, CtBP, DCP2, Delta, Dlish, dlp, ds, ec, EcR, ed, en, Fas3, fj, ft, fz, fz2, Gli, grh, heph, ihog, Inx2, Inx3,
jing, kug, N, nkd, Nrx-IV, PlexB, pod1, pon, Psi, psq, ptc, pyd, pzg, robo2, rump, sdk, Ser, shg, sinu, sli, sstn, tkv, Tollo, trn, uif,
Wnt5, zip
